Agammaglobulinemia
Homo sapiens, Harmonizome dataset DisGeNET Gene-Disease Associations

A B cell deficiency that is caused by a reduction in all types of gamma globulins. (Human Disease Ontology, DOID_2583)

Link: https://www.disgenet.org/browser/0/1/0/C0001768
Set type: disease
Association: gene-disease associations curated from genetic association studies
Measurement: genetic association by data aggregation from genome-wide association and other genetic association studies

Genes (102):
ACP3, AICDA, AKAP17A, ALB, APCS, ARR3, BCR, BLNK, BTK, CASR, CCL22, CD14, CD19, CD40, CD40LG, CD79A, CD79B, CD80, CD83, CD99, CDCA7, CIITA, CR1, CXADR, CXCR4,
CYBB, DCLRE1C, DNALI1, ELANE, ELF4, FCER2, FCGR3A, FCGR3B, FLG, FOXM1, GAST, GFI1, GLA, GRP, HELLS, HPGDS, IFNA1, IFNA13, IFNGR1, IGLL1, IKBKB, IL10, IL1B, IL2RG, IL4,
IL6, ITIH4, ITK, LAG3, LBR, LRRC8A, NCF1, NFKBIA, NLRP3, NR1I3, NT5E, PIK3CA, PIK3CB, PIK3CD, PIK3CG, PIK3R1, PLEK, POLR3E, POU2AF1, PRKAR1A, PTPRC, RAG1, RBMS1, RFX5, RFXANK,
RFXAP, RNF216, SH2D1A, SH3KBP1, SLC39A7, SOCS1, SPG7, SRC, TCF3, TCN2, TIMM8A, TLR2, TLR4, TLR7, TLR8, TLR9, TMEM132D, TNF, TNFRSF11A, TNFRSF13B, TNFRSF13C, TNFRSF17, TNFRSF8, TNFSF13, TNFSF13B,
TRIM13, UCHL1
